Transcription factor: ZNF480 (zinc finger protein 480)
Species: Homo sapiens
Database: ChEA3 tissue library, upper GI
Content: genes co-expressed with the factor in samples of this tissue

Co-expressed genes (300):
ADAM32, HLA-DQA1, ZC3H11D, CYP46A1, TMEM212, MIPOL1, SPTLC3, FBXO15, CFAP69, FAM228B, GNRHR2, TMEM45A, C2CD3, WDPCP, RPAP2, PCDHA4, CCDC169, NOPCHAP1, FCRL5, REL, NEDD4, FSIP2, CCDC122, ASB3, CFAP54,
TTC7B, PARP15, CCDC144A, RP11-749H20.3, INTU, MAB21L3, IGHVII-30-43, KLRD1, FRK, CLN5, XAF1, OPHN1, FAM241A, L2HGDH, TBC1D8B, KCNE4, LCLAT1, MTRFR, LINC02898, PGBD2, CYSLTR1, SLC35E3, FAM111B, ASTN2, KPNA5,
SHISA9, MYLK3, CNR2, SZT2, ZNF471, HTN3, GBP4, KYNU, HTN1, KIAA1328, SRD5A1, ADAMTSL3, TCAF2, ATP9B, SOD2, MMS22L, SAG, AC005255.6, SPP2, GRAMD4P3, BLOC1S6, RILPL1, AP1M1, CACNA1A, SLC9A4,
ZSCAN30, HNRNPA1P54, SULT1B1, DDHD1, XRCC2, MORC4, TPRXL, TRAPPC3L, KCNV1, LILRB4, NFX1, AC009299.4, MTO1, DPPA4, REXO1L1P, CCDC144BP, CHST12, CTD-2062F14.2, AP002962.1, CTD-2267D19.7, TRIM72, MOSPD2, SPATA6L, CT45A8, GPR137C,
RPL7P35, SCD5, RPS4XP5, RP11-580J4.1, ZNF37BP, MCF2L2, KCNJ15, CFLAR, SRGAP2B, PRRG3, ARHGAP22, TFPI, ZBTB8B, PSG6, BTBD1, RPS6KA5, GDPGP1, ERVW-1, SFT2D2, RP11-192C21.3, POTEC, ORC4, RBM22P6, RP11-347C12.12, ZNF37A,
RCC2P3, TPH2, RP11-91J3.1, ZNF493, RP3-428A13.1, RP11-769N22.2, OR8K2P, FYB2, OR5AK3P, PUS7L, RP11-570J4.2, EFR3B, RP11-126M14.1, NPM1P40, CT476828.21, CT476828.5, SSH1, SLC25A48, CCND3P2, PGBD4, MT-ND4L, ZNF414, ATP5F1AP10, ATXN3, FTO,
AC109486.1, RP11-274M17.1, ZNF397, RP11-325O24.5, ORC6, SYTL2, ACBD7, SAGE1, EMX2, TCTN1, AC073333.1, PCDHB1, PDE12, CLN3, RP11-536C10.3, SCIN, ABCC9, SMAD2, C15orf40, MTCO3P20, AC131056.6, CTB-31N19.2, KLLN, CYP4F9P, NXNL2,
FBXL18, SLC25A45, ZNF774, KIR3DX1, BROX, PHB1P8, RP11-11L12.2, VSTM1, KCNJ3, OR4K1, ITGAX, YIPF4, ZNF445, KLHL34, ZNF101, ADAMTS4, AL023875.1, CDH6, ZNF280D, ARHGAP28, CSN2, COL8A1, AC008810.1, AL135745.1, TOPAZ1,
KARS1P3, RP11-312A15.1, PTGIR, CDKL5, AC139085.2, IL5RA, TAAR5, RP11-288D15.1, OR13C5, GJA8, SPINK9, PDGFA, MTHFD2P1, LRRC69, AP4S1, EIF4E, SDC3, AIMP1P2, NAV3, MLLT3, CCL5, AF111168.1, HEPACAM, ZSWIM1, GYG2P1,
LPIN1, GPALPP1, ZNF121, GPR85, LPAL2, GOLGA8G, SCAND2P, NAALADL2, METTL21A, FAM221A, FTLP4, CACNB4, USP32P1, CTC-457E21.4, RP11-96J15.1, FGF23, RILPL2, EBF1, KRT18P35, HELB, SCLY, ATP5F1A, SLC4A1AP, SENP2, ODF2L,
AC008914.1, RP11-113I24.1, RP11-483E23.9, ZAN, RP11-290O12.1, Z97634.3, TMC2, SNRPBP1, TIMM50, USP33, RP3-357I16.1, ABCA9, OR5A1, FAM47DP, CUL4AP1, AL136097.1, OR4N2, SLC22A14, MRPS23, RP11-574M7.1, FER, TPTEP1, LCMT2, RP4-744I24.4, PRR30,
RP11-640I15.2, ZDHHC15, RPGRIP1, GPM6A, PIAS2, MAGEB18, CHST5, NDUFB9P3, ZNF26, HSPA4, RP11-153M7.3, MARK2P9, CTD-2045M21.1, RP11-24B13.2, TFDP2, PRAMENP, ZNHIT1, ZNF562, SLCO6A1, RP3-455H14.1, RP5-891H21.5, DCD, RP11-286N22.8, ITK, AC006509.7
